# RP11-158K1.3

Organism: Homo sapiens
Source: miEAA, NPInter mature

microRNAs (13):
- hsa-miR-106a-3p
- hsa-miR-130a-3p
- hsa-miR-155-3p
- hsa-miR-216a-3p
- hsa-miR-23a-3p
- hsa-miR-23b-3p
- hsa-miR-23c
- hsa-miR-323a-3p
- hsa-miR-3681-3p
- hsa-miR-374a-3p
- hsa-miR-374b-3p
- hsa-miR-501-3p
- hsa-miR-502-5p
